WAY-384083
Homo sapiens, Probes & Drugs

Targets (4):
- ALDH1A1 (aldehyde dehydrogenase 1 family member A1): biochemical pActivity 4.4
- L3MBTL1 (L3MBTL histone methyl-lysine binding protein 1): biochemical pActivity 6.15
- KMT2A (lysine methyltransferase 2A): biochemical pActivity 4.75
- MEN1 (menin 1): biochemical pActivity 4.75
